CALM1 (Homo sapiens): relations recorded in curated interaction databases (part 1 of 2)

CALM1 interacts with AAR2 (BioGRID) [PMID 28515276]; AATK (BioGRID) [PMID 35384245]; ABCD3 (BioGRID) [PMID 35271311]; ABHD10 (BioGRID) [PMID 35271311]; ABL2 (BioGRID) [PMID 33961781]; ACADM (BioGRID) [PMID 15840729]; ACE2 (BioGRID) [PMID 18070603, 19164471, 34709727]; ACTC1 (BioGRID) [PMID 30890647]; ACTN2 (DIP) [PMID 9009191]; ACTN4 (BioGRID) [PMID 35271311]; ACTR2 (BioGRID) [PMID 35271311]; ADAMTS12 (BioGRID) [PMID 25416956]; ADCY8 (BioGRID/HPRD) [PMID 10075700, 16258073]; ADCYAP1R1 (BIND/HPRD) [PMID 15670850]; ADD1 (HPRD) [PMID 8663089]; ADD2 (HPRD) [PMID 7490111]; ADRB2 (BioGRID) [PMID 23798571]; ADSS2 (DIP) [PMID 16299511]; AGAP3 (BioGRID) [PMID 33961781]; AGR2 (HPRD) [PMID 11448995]; AIF1L (BioGRID) [PMID 35271311]; AKAP5 (BioGRID/HPRD) [PMID 9202019]; AKAP6 (BioGRID) [PMID 15840729]; AKAP9 (BioGRID/HPRD) [PMID 12221128, 33961781]; AKT1 (BioGRID) [PMID 15840729].
CALM1 interacts with ALK (BioGRID) [PMID 35384245]; AMFR (BioGRID) [PMID 30230921]; AMOT (BioGRID) [PMID 35271311]; AMPH (BioGRID) [PMID 27093085]; ANKS6 (BioGRID) [PMID 35271311]; ANLN (BioGRID) [PMID 26496610, 31586073, 33961781]; ANP32A (BioGRID) [PMID 24981860]; ANP32B (BioGRID) [PMID 24981860]; ANPEP (BioGRID) [PMID 34709727]; ANXA5 (BioGRID) [PMID 24981860]; APEX1 (BioGRID) [PMID 28986522]; API5 (BioGRID) [PMID 27684187]; APP (IntAct) [PMID 32814053]; APPBP2 (BioGRID) [PMID 25416956]; AR (BioGRID/HPRD) [PMID 14695896, 32814769, 35785414]; ARFIP2 (BioGRID) [PMID 33961781]; ARHGAP19 (BioGRID) [PMID 35271311]; ARHGAP21 (BioGRID) [PMID 33961781, 35271311]; ARHGAP8 (BioGRID) [PMID 33961781]; ARHGEF12 (BioGRID) [PMID 35271311]; ARHGEF17 (BioGRID) [PMID 33961781]; ARHGEF7 (BioGRID) [PMID 22588125]; ARL6IP6 (BioGRID) [PMID 35271311]; ARMC1 (BioGRID) [PMID 15840729]; ARNT (BioGRID) [PMID 27684187, 33961781].
CALM1 interacts with ARPC1A (BioGRID) [PMID 35271311]; ARPC2 (BioGRID) [PMID 35271311]; ARPC3 (BioGRID) [PMID 35271311]; ARPC4 (BioGRID) [PMID 35271311]; ARPC5 (BioGRID) [PMID 35271311]; ARPC5L (BioGRID) [PMID 35271311]; ARRB1 (BioGRID) [PMID 17620599]; ARRB2 (BioGRID) [PMID 17620599]; ASCL2 (HPRD) [PMID 10757985]; ASPM (BioGRID) [PMID 33961781, 35271311]; ATP2B1 (BioGRID/HPRD) [PMID 1332771, 18201104, 33961781, 35271311]; ATP2B2 (BioGRID) [PMID 33961781]; ATP2B3 (BioGRID) [PMID 33961781]; ATP2B4 (BIND/DIP/BioGRID) [PMID 10493800, 33961781, 35271311]; ATP5IF1 (BioGRID) [PMID 24981860]; ATRX (BioGRID) [PMID 15840729, 35271311]; AURKB (BioGRID) [PMID 23370391, 31586073]; AXL (BioGRID) [PMID 35384245]; BAG1 (BioGRID) [PMID 34428256]; BAG5 (BioGRID) [PMID 32850835]; BAP1 (BioGRID) [PMID 35446349]; BASP1 (BioGRID) [PMID 24981860]; BCL2L1 (BioGRID) [PMID 27684187]; BIN1 (BioGRID) [PMID 27093085]; BLMH (BioGRID) [PMID 24981860].
CALM1 interacts with BLTP3A (BioGRID) [PMID 33961781]; BMI1 (BioGRID) [PMID 24457600]; BRWD1 (BioGRID) [PMID 15840729]; BSG (BioGRID) [PMID 35271311]; BTF3 (BioGRID) [PMID 33644029]; BVES (BioGRID) [PMID 33961781]; C11orf65 (IntAct/BioGRID) [PMID 25416956, 32296183]; C4orf3 (BioGRID) [PMID 21516116]; C5AR2 (BioGRID) [PMID 28298427]; C9orf40 (BioGRID) [PMID 33961781]; CABIN1 (BIND) [PMID 15902271]; CACNA1A (BioGRID) [PMID 21078624]; CACNA1C (BIND/IntAct/DIP/BioGRID) [PMID 14527397, 16299511, 16338416, 18535142, 19279214]; CACNG2 (HPRD) [PMID 15902271]; CALCR (BIND) [PMID 15670850]; CALD1 (BioGRID/HPRD) [PMID 9003189, 11736632]; CALM2 (BIND/IntAct/BioGRID) [PMID 1519061, 9468306, 10207003, 11807546, 12485993, 12577052 and 11 more]; CALM3 (BIND/IntAct/BioGRID) [PMID 1519061, 9468306, 10207003, 12485993, 14527397, 15719022 and 1 more]; CALML3 (BioGRID) [PMID 33961781, 35271311]; CALR (BioGRID) [PMID 24981860]; CAMK1 (DIP/BioGRID/HPRD) [PMID 7559563, 20668654, 33961781, 35271311]; CAMK1D (IntAct/BioGRID) [PMID 28514442, 33961781]; CAMK2A (IntAct/DIP/BioGRID) [PMID 17353931, 20668654, 21884935]; CAMK2B (IntAct/DIP/BioGRID) [PMID 12810722, 20668654, 33961781, 35271311]; CAMK2D (DIP/BioGRID) [PMID 20668654, 33961781, 35271311].
CALM1 interacts with CAMK2G (DIP/BioGRID/HPRD) [PMID 10860555, 20668654, 33961781, 35271311]; CAMK4 (DIP) [PMID 20668654]; CAMKK1 (BioGRID/HPRD) [PMID 7642608, 33961781, 35271311]; CAMKK2 (BioGRID/HPRD) [PMID 11395482, 20562859, 33961781, 35271311]; CAMKMT (BioGRID) [PMID 23349634, 33961781]; CAMTA2 (IntAct/BioGRID) [PMID 25416956, 32296183]; CAPZA1 (BioGRID) [PMID 35271311]; CAPZA2 (BioGRID) [PMID 35271311]; CAPZB (BioGRID) [PMID 35271311]; CASP8AP2 (BioGRID) [PMID 15840729]; CBL (BioGRID) [PMID 22588125]; CCDC102A (BioGRID) [PMID 33961781]; CCDC124 (BioGRID) [PMID 35271311]; CCDC14 (BioGRID) [PMID 15840729]; CCDC8 (BioGRID) [PMID 33961781, 35271311]; CCDC88A (BioGRID) [PMID 33961781]; CCNA2 (BioGRID) [PMID 14695896]; CCND2 (BioGRID) [PMID 22323446]; CCNE1 (BioGRID) [PMID 16627785, 21372285]; CCNF (BioGRID) [PMID 33729478, 36114006]; CCP110 (BioGRID) [PMID 16760425, 26638075, 27173435, 35271311]; CD33 (IntAct/BioGRID) [PMID 28514442, 33961781]; CDC37L1 (BioGRID) [PMID 15840729]; CDC42 (IntAct/BioGRID) [PMID 31980649, 35271311]; CDC5L (BioGRID) [PMID 15840729].
CALM1 interacts with CDC73 (BioGRID) [PMID 33961781, 35271311]; CDK5RAP2 (BioGRID) [PMID 35271311]; CDK9 (BioGRID) [PMID 27684187]; CDY2A (BioGRID) [PMID 16512683]; CDY2B (BioGRID) [PMID 16512683]; CENPJ (BioGRID) [PMID 26638075]; CEP104 (BioGRID) [PMID 26638075]; CEP131 (BioGRID) [PMID 35271311]; CEP290 (IntAct/BioGRID) [PMID 23446637, 26638075, 27173435, 33961781, 35271311]; CEP78 (BioGRID) [PMID 24981860]; CEP97 (BioGRID) [PMID 26638075, 27173435, 35271311]; CETN1 (BioGRID) [PMID 16760425]; CETN2 (BioGRID) [PMID 35271311]; CETN3 (BioGRID) [PMID 35271311]; CFL1 (BioGRID) [PMID 35271311]; CFTR (BioGRID) [PMID 26618866]; CHEK2 (BioGRID) [PMID 33901880]; CHMP1A (BioGRID) [PMID 33961781]; CHMP4B (BioGRID) [PMID 31586073]; CHRM3 (BioGRID) [PMID 28298427]; CIR1 (BioGRID) [PMID 33961781]; CIT (BioGRID) [PMID 31586073]; CKMT1A (BioGRID) [PMID 15840729]; CKMT1B (BioGRID) [PMID 15840729]; CLEC4D (BioGRID) [PMID 34709727].
CALM1 interacts with CLEC4E (BioGRID) [PMID 34709727]; CLEC7A (BioGRID) [PMID 25416956]; CLINT1 (BioGRID) [PMID 15840729]; CLIP1 (BioGRID) [PMID 15840729]; CLTB (HPRD) [PMID 7836475]; CNGA2 (HPRD) [PMID 12626507]; CNN1 (BioGRID/HPRD) [PMID 2161834, 2455687]; COX6C (BioGRID) [PMID 27173435]; CRHR1 (BIND/HPRD) [PMID 15670850]; CSF1R (BioGRID) [PMID 35384245]; CSNK2A1 (BioGRID/HPRD) [PMID 3472906, 11827172, 12901717]; CSNK2A2 (HPRD) [PMID 8639568]; CSNK2B (BioGRID) [PMID 11827172, 12901717]; CTBP1 (IntAct/BioGRID) [PMID 31041561, 36688959]; CTNNB1 (BioGRID) [PMID 27684187]; CTPS1 (BioGRID) [PMID 35831314]; CTSB (BioGRID) [PMID 34709727]; CTSL (BioGRID) [PMID 34709727]; CTSS (BioGRID) [PMID 34709727]; CTTN (BioGRID) [PMID 35271311]; CTTNBP2NL (BioGRID) [PMID 35271311]; CUL1 (BioGRID) [PMID 21145461]; CUL3 (BioGRID) [PMID 21145461, 35563538]; CUL4B (BioGRID) [PMID 21145461]; CUL7 (BioGRID) [PMID 33961781, 35271311].
CALM1 interacts with CYLD (BioGRID) [PMID 27591049]; DAPK1 (BioGRID) [PMID 15048887, 20103772]; DBN1 (BioGRID) [PMID 26496610]; DCTN2 (BioGRID) [PMID 10827182]; DCUN1D1 (BioGRID) [PMID 15840729]; DDAH1 (BioGRID) [PMID 15840729]; DDIT4L (IntAct/BioGRID) [PMID 32296183]; DDR2 (BioGRID) [PMID 35384245]; DDRGK1 (BioGRID) [PMID 32807901]; DDX21 (BioGRID) [PMID 15840729]; DDX39B (BioGRID) [PMID 24981860, 27684187]; DDX3X (BioGRID) [PMID 17696464]; DDX49 (BioGRID) [PMID 33961781, 35271311]; DDX5 (BioGRID/HPRD) [PMID 7525583, 15840729, 17696464]; DDX55 (BioGRID) [PMID 35271311]; DENND4A (BioGRID) [PMID 33961781, 35271311]; DENND4B (BioGRID) [PMID 33961781]; DENND4C (BioGRID) [PMID 33961781, 35271311]; DHX30 (BioGRID) [PMID 35271311]; DIDO1 (BioGRID) [PMID 35271311]; DISC1 (IntAct/BioGRID) [PMID 29961565]; DLG1 (HPRD) [PMID 12189141]; DLG3 (BioGRID/HPRD) [PMID 10026200, 33961781]; DLST (IntAct/BioGRID) [PMID 29128334]; DMAP1 (BioGRID) [PMID 35271311].
CALM1 interacts with DMXL1 (BioGRID) [PMID 15840729]; DNAAF2 (BioGRID) [PMID 27173435]; DNAAF4 (BioGRID) [PMID 27173435]; DNAJC13 (BioGRID) [PMID 15840729]; DNM1L (IntAct/BioGRID) [PMID 29128334]; DOCK11 (BioGRID) [PMID 15840729]; DOCK3 (BioGRID) [PMID 15840729]; DOCK7 (BioGRID) [PMID 33961781, 35271311]; DPP4 (BioGRID) [PMID 34709727]; DRD2 (BIND/BioGRID) [PMID 16051151, 28298427]; DST (BioGRID) [PMID 15840729]; DUSP22 (BioGRID) [PMID 33961781]; DUX4 (BioGRID) [PMID 26816005]; E2F1 (BIND) [PMID 12808131]; ECT2 (BioGRID) [PMID 31586073]; EDF1 (HPRD) [PMID 10816571]; EFHD1 (BioGRID) [PMID 35271311]; EFNB3 (BioGRID) [PMID 33961781]; EFTUD2 (BioGRID) [PMID 28515276]; EGFR (BIND/IntAct/BioGRID/HPRD) [PMID 9425043, 11853560, 12153558, 12359306, 14960328, 16793002 and 5 more]; EIF3C (BioGRID) [PMID 15840729]; EIF3H (BioGRID) [PMID 35271311]; EIF3K (BioGRID) [PMID 35271311]; EIF3M (BioGRID) [PMID 35271311]; EIF5B (BioGRID) [PMID 27173435].
CALM1 interacts with EIF6 (BioGRID) [PMID 24981860]; ELAVL1 (IntAct/BioGRID) [PMID 19322201, 20370918]; ELF2 (BioGRID) [PMID 33961781]; ELFN2 (BioGRID) [PMID 33961781]; EMC1 (BioGRID) [PMID 27342126]; EME1 (BioGRID) [PMID 33961781]; ENAH (IntAct) [PMID 15158464]; ENO1 (BioGRID) [PMID 24981860]; EP300 (BioGRID) [PMID 30110629]; EPHA1 (BioGRID) [PMID 35384245]; EPHA10 (BioGRID) [PMID 35384245]; EPHA2 (BioGRID) [PMID 35384245]; EPHA3 (DIP/BioGRID) [PMID 19823572, 35384245]; EPHA4 (BioGRID) [PMID 33961781, 35384245]; EPHA5 (BioGRID) [PMID 35384245]; EPHA6 (BioGRID) [PMID 35384245]; EPHA7 (BioGRID) [PMID 35384245]; EPHA8 (BioGRID) [PMID 35384245]; EPHB2 (BioGRID) [PMID 35384245]; EPHB6 (BioGRID) [PMID 35384245]; ERBB2 (IntAct/BioGRID) [PMID 15080792, 31980649, 35384245]; ERBB3 (IntAct/BioGRID) [PMID 31980649, 35384245]; ESCO1 (BioGRID) [PMID 35271311]; ESR1 (BioGRID/HPRD) [PMID 11981030, 31527615, 33731348, 34591612]; ESR2 (IntAct/BioGRID/HPRD) [PMID 11981030, 21951318, 29509190].
CALM1 interacts with ESS2 (BioGRID) [PMID 33961781]; EWSR1 (BioGRID/HPRD) [PMID 9341188]; EZH2 (BioGRID) [PMID 36517590]; FAM83B (BioGRID) [PMID 33961781]; FAM83C (IntAct/BioGRID) [PMID 30021884]; FBP1 (BioGRID) [PMID 32041737]; FBXO30 (BioGRID) [PMID 33961781]; FBXO45 (BioGRID) [PMID 35271311]; FBXO9 (BioGRID) [PMID 15840729]; FBXW7 (BioGRID) [PMID 33658012]; FBXW8 (BioGRID) [PMID 33961781]; FECH (BioGRID) [PMID 27173435, 33961781, 35271311]; FER (HPRD) [PMID 10411641]; FGF13 (DIP) [PMID 22705208]; FGFR2 (BioGRID) [PMID 35384245]; FGFR3 (BioGRID) [PMID 35384245]; FGFR4 (BioGRID) [PMID 35384245]; FKBP1B (IntAct) [PMID 19332786, 23233753]; FKBP3 (BioGRID) [PMID 15840729, 24981860]; FKBP4 (BioGRID) [PMID 7887964]; FKBP8 (BIND/BioGRID) [PMID 15990872, 17379601, 17942410]; FLNA (BioGRID) [PMID 26496610, 35271311]; FLNB (BioGRID) [PMID 35271311]; FLT1 (BioGRID) [PMID 35384245]; FLT3 (BioGRID) [PMID 35384245].
CALM1 interacts with FLT4 (BioGRID) [PMID 35384245]; FLYWCH2 (BioGRID) [PMID 33961781]; FMC1 (BioGRID) [PMID 33961781]; FOS (BioGRID) [PMID 35140242]; FOXC1 (BioGRID) [PMID 34551306]; FOXL1 (BioGRID) [PMID 35140242]; FOXO1 (BioGRID) [PMID 36964488]; FSCN1 (IntAct) [PMID 18599451]; FURIN (BioGRID) [PMID 34709727]; GAD1 (BioGRID) [PMID 15686475]; GAD2 (BioGRID) [PMID 15686475]; GADD45GIP1 (BioGRID) [PMID 35271311]; GAK (BioGRID) [PMID 26496610]; GAP43 (BIND/DIP/BioGRID/HPRD) [PMID 8872303, 12805215]; GAPVD1 (BioGRID) [PMID 35831314]; GATA4 (BioGRID) [PMID 35140242]; GCG (BioGRID) [PMID 30713523]; GCLM (BioGRID) [PMID 21988832]; GEM (IntAct/BioGRID) [PMID 8810259, 20679232]; GFM2 (BioGRID) [PMID 33961781]; GGN (BioGRID) [PMID 16512683]; GID8 (BioGRID) [PMID 27173435]; GJB1 (BioGRID/HPRD) [PMID 10852921, 30401746]; GLP1R (BIND/HPRD) [PMID 15670850]; GLP2R (BIND/HPRD) [PMID 15670850].
CALM1 interacts with GNAS (BioGRID) [PMID 15840729]; GP1BA (BioGRID) [PMID 11468167]; GP5 (BioGRID) [PMID 11468167]; GP6 (BioGRID) [PMID 12594225, 20946164]; GRAMD1A (BioGRID) [PMID 33961781, 35271311]; GRAMD1B (BioGRID) [PMID 33961781]; GRAMD1C (BioGRID) [PMID 33961781]; GRB2 (BioGRID) [PMID 19380743]; GRB7 (BIND/IntAct/BioGRID) [PMID 15806159]; GRIN1 (HPRD) [PMID 9728925]; GRK1 (HPRD) [PMID 9753452]; GRK4 (BioGRID/HPRD) [PMID 9092566]; GRK5 (BioGRID) [PMID 9092566]; GRM3 (HPRD) [PMID 15494036]; GRM4 (HPRD) [PMID 15494036]; GRM5 (BioGRID/HPRD) [PMID 9242710, 11953448, 23152621]; GRM7 (HPRD) [PMID 11953448]; GSC2 (IntAct/BioGRID) [PMID 32296183]; GTF2I (BioGRID) [PMID 15840729]; H1-10 (BioGRID) [PMID 35271311]; H2AC4 (BioGRID) [PMID 27248496]; H2AC8 (BioGRID) [PMID 27248496]; H2AX (BioGRID) [PMID 16522924, 20000738]; H2BC3 (BioGRID) [PMID 27248496]; H2BC5 (BioGRID) [PMID 35271311].
CALM1 interacts with H4C1 (BioGRID) [PMID 27248496, 30804502]; H4C11 (BioGRID) [PMID 27248496, 30804502]; H4C12 (BioGRID) [PMID 27248496, 30804502]; H4C13 (BioGRID) [PMID 27248496, 30804502]; H4C14 (BioGRID) [PMID 27248496, 30804502]; H4C15 (BioGRID) [PMID 27248496, 30804502]; H4C16 (BioGRID) [PMID 27248496, 30804502]; H4C2 (BioGRID) [PMID 27248496, 30804502]; H4C3 (BioGRID) [PMID 27248496, 30804502]; H4C4 (BioGRID) [PMID 27248496, 30804502]; H4C5 (BioGRID) [PMID 27248496, 30804502]; H4C6 (BioGRID) [PMID 27248496, 30804502]; H4C8 (BioGRID) [PMID 27248496, 30804502]; H4C9 (BioGRID) [PMID 27248496, 30804502]; HDAC4 (BioGRID) [PMID 27684187]; HDAC6 (BioGRID) [PMID 35676659]; HECW2 (BioGRID) [PMID 24163370]; HERC2 (BioGRID) [PMID 15840729]; HINT3 (BioGRID) [PMID 33961781]; HIP1 (BioGRID) [PMID 35271311]; HLCS (BioGRID) [PMID 33961781]; HMBOX1 (BioGRID) [PMID 35271311]; HMCES (BioGRID) [PMID 33961781]; HMG20A (BioGRID) [PMID 35271311]; HMGN1 (BioGRID) [PMID 24981860].
CALM1 interacts with HMMR (BioGRID/HPRD) [PMID 10547355]; HNF1A (BioGRID) [PMID 17353931]; HNRNPLL (BioGRID) [PMID 33961781]; HSP90AA1 (BioGRID/HPRD) [PMID 7887964, 8486648]; HSP90B1 (BioGRID) [PMID 24981860]; HSPA4 (BioGRID) [PMID 7887964]; HSPE1 (BioGRID) [PMID 24981860]; HTR2C (BioGRID/HPRD) [PMID 18768750]; HTRA4 (BioGRID) [PMID 31470122]; HTT (BioGRID) [PMID 25959826]; HUWE1 (BioGRID) [PMID 15840729]; HYPK (BioGRID) [PMID 23272104]; IDH1 (IntAct/BioGRID) [PMID 31983428]; IFITM1 (BioGRID) [PMID 34709727]; IFITM3 (BioGRID) [PMID 34709727]; IGF1R (BioGRID) [PMID 35384245]; IGF2BP3 (BioGRID) [PMID 35031058]; IL11 (BioGRID) [PMID 26726132]; IMMT (BioGRID) [PMID 15840729]; INF2 (BioGRID) [PMID 35271311]; INSR (HPRD) [PMID 12153558]; INSRR (BioGRID) [PMID 35384245]; INVS (BIND/BioGRID) [PMID 15723066, 33961781]; IQCB1 (BIND/IntAct/BioGRID/HPRD) [PMID 15723066, 21565611, 23446637, 27173435, 33961781, 35271311]; IQCE (IntAct/BioGRID) [PMID 25416956, 32296183].
CALM1 interacts with IQCG (IntAct/BioGRID) [PMID 32296183]; IQCN (IntAct/BioGRID/HPRD) [PMID 16189514, 25416956, 32296183]; IQGAP1 (IntAct/BioGRID/HPRD) [PMID 8670801, 11734550, 12446675, 18567582, 22519731, 26496610 and 3 more]; IQGAP2 (BioGRID/HPRD) [PMID 8756646, 27173435, 33961781]; IQGAP3 (BioGRID) [PMID 25416956, 27173435, 35271311]; IQSEC2 (IntAct/BioGRID) [PMID 30842726, 33961781, 35271311]; IRX5 (BioGRID) [PMID 33961781]; ITFG1 (BioGRID) [PMID 25437307]; ITGA6 (BioGRID) [PMID 15840729]; ITGB1 (IntAct) [PMID 15156152]; ITGB3 (IntAct) [PMID 15156152]; ITGB5 (IntAct) [PMID 15156152]; ITPKA (BioGRID/HPRD) [PMID 1660262, 33961781]; ITPKB (HPRD) [PMID 9374536]; ITPR1 (BioGRID) [PMID 17696464]; ITPR2 (BioGRID) [PMID 35271311]; ITPR3 (BioGRID) [PMID 35271311]; ITPRID2 (BioGRID) [PMID 33961781, 35271311]; JAK2 (BioGRID) [PMID 12626508]; JOSD1 (BioGRID) [PMID 19615732]; JRK (BioGRID) [PMID 33961781]; JUP (BioGRID) [PMID 27684187]; KCNB1 (BioGRID) [PMID 26487174]; KCNH1 (IntAct/BioGRID) [PMID 10880439, 22841712]; KCNIP3 (BioGRID) [PMID 17189291].
CALM1 interacts with KCNN1 (IntAct/BioGRID) [PMID 32296183]; KCNN2 (DIP/BioGRID/HPRD) [PMID 11323678, 19815520]; KCNN3 (BioGRID) [PMID 10026195]; KCNN4 (BioGRID/HPRD) [PMID 10026195]; KCNQ1 (DIP) [PMID 25441029]; KCNQ2 (BioGRID/HPRD) [PMID 12032157]; KCNQ3 (HPRD) [PMID 12032157]; KCNQ5 (HPRD) [PMID 12032157]; KDM3B (BioGRID) [PMID 33961781]; KDM5C (BioGRID) [PMID 15840729]; KDR (BioGRID) [PMID 35384245]; KIAA1671 (BioGRID) [PMID 35271311]; KIF14 (BioGRID) [PMID 31586073]; KIF1A (BioGRID) [PMID 33961781, 35271311]; KIF1B (BioGRID) [PMID 15840729, 33961781, 35271311]; KIF1C (BioGRID) [PMID 33961781, 35271311]; KIF20A (BioGRID) [PMID 31586073]; KIF23 (BioGRID) [PMID 31586073, 35271311]; KRAS (IntAct/BioGRID/HPRD) [PMID 11585916, 12727204, 20802526, 27684187]; KTN1 (BioGRID) [PMID 35271311]; LACTB (BioGRID) [PMID 15840729]; LIMA1 (BioGRID) [PMID 26496610]; LIN7A (BioGRID) [PMID 35271311]; LIN7C (BioGRID) [PMID 35271311]; LINC00839 (BioGRID) [PMID 30631154].
CALM1 interacts with LMO7 (BioGRID) [PMID 15840729, 35271311]; LMTK2 (BioGRID) [PMID 35384245]; LMTK3 (BioGRID) [PMID 35384245]; LOXL2 (BioGRID) [PMID 31409639]; LRCH1 (BioGRID) [PMID 35271311]; LRCH2 (BioGRID) [PMID 35271311]; LRCH3 (BioGRID) [PMID 35271311]; LRPPRC (BioGRID) [PMID 35271311]; LRRC59 (BioGRID) [PMID 35271311]; LRRFIP2 (BioGRID) [PMID 35271311]; LRRK2 (BioGRID) [PMID 20876399]; LTF (IntAct/BioGRID/HPRD) [PMID 1544444]; LTK (BioGRID) [PMID 35384245]; LUC7L (BioGRID) [PMID 15840729]; LUZP1 (BioGRID) [PMID 35271311]; LUZP4 (BioGRID) [PMID 25662211]; LY96 (BioGRID) [PMID 15840729]; LYAR (BioGRID) [PMID 35271311]; LYST (HPRD) [PMID 11984006]; MAGEA3 (BioGRID) [PMID 31267705]; MAGED2 (BioGRID) [PMID 35271311]; MAML1 (BioGRID) [PMID 33961781]; MAP1LC3B (BioGRID) [PMID 33545068]; MAP7D3 (BioGRID) [PMID 33961781, 35271311]; MAPK14 (BioGRID) [PMID 27421986].